Organism: Rattus norvegicus
Source: Gene Ontology annotations
Aspect: cellular component
Evidence codes: IDA direct assay; ISO sequence orthology

Genes annotated directly (3):
- Mpp4 (MAGUK p55 scaffold protein 4): located in, ISO
- Pclo (piccolo (presynaptic cytomatrix protein)): located in, IDA PMID:11596050
- Reep6 (receptor accessory protein 6): located in, ISO

GO term: rod spherule
A specialized neuron projection which is the site of synaptic transmission produced by retinal rod cells. Rod spherules are small round enlargements of the axon (3-5 micrometers diameter) or even extensions of the cell body.
Identifier: GO:0044317
Synonyms: rod cell spherule; rod photoreceptor spherule
Parent terms: is a neuron projection
